Organism: Homo sapiens
Source: Gene Ontology annotations
Aspect: biological process
Evidence codes: IBA biological aspect of ancestor; IDA direct assay; IEA electronic annotation; ISS sequence or structural similarity

Genes annotated directly (5):
- IDE (insulin degrading enzyme): involved in, IDA PMID:19321446; IBA; IEA
- ECE1 (endothelin converting enzyme 1): involved in, IDA PMID:7864876
- MME (membrane metalloendopeptidase): involved in, IDA PMID:6349683
- CPA4 (carboxypeptidase A4): involved in, IDA PMID:20385563
- ACE (angiotensin I converting enzyme): involved in, IDA PMID:6270633; IDA PMID:656131; IDA PMID:7876104; IEA; 1 more

Further genes annotated to more specific terms (9):
CYP19A1, DIO1, DIO2, DIO3, HSD17B11, HSD17B6, SPP1, SRD5A1, SULT1E1

GO term: hormone catabolic process
The chemical reactions and pathways resulting in the breakdown of any hormone, naturally occurring substances secreted by specialized cells that affects the metabolism or behavior of other cells possessing functional receptors for the hormone.
Identifier: GO:0042447
Synonyms: hormone breakdown; hormone catabolism; hormone degradation
Parent terms: is a catabolic process; is a hormone metabolic process
Child terms with annotated genes: androgen catabolic process (5); estrogen catabolic process (1); calcitonin catabolic process (1); thyroid hormone catabolic process (3)
